Organism: Homo sapiens
Source: ChEA3 tissue library, fibroblast
Content: genes co-expressed with the factor in samples of this tissue

Co-expressed genes (300):
PAWR DICER1 KDM5B PHF3 ZNF644 MAGI1 FEM1B ZDBF2 USP9X ENAH JARID2 USO1 ALMS1 JMJD1C NUFIP2 TET1 BPTF MBTD1 ZMYM2 ARFGEF1 ATF7IP FAM169A HOMER1 LRBA UBR5
FNBP1L L1TD1 AP000769.1 RBM47 DUSP16 ZNF532 AFDN LIN28A RESF1 USP44 MYSM1 JADE1 CXADR PTBP3 WNK3 KIF21B MAPK6 AASS NSD1 TRIM71 MYCN GRK3 TEX15 TERF1 ARHGAP5
LIN28B GRIP1 N4BP2 MED13 SMARCA5 TNRC6A RANBP2 ARL5B LPP NLN LRP6 SETD5 CAMKV TRIM24 RBM27 CGNL1 PANK3 CECR2 GABRB3 IGF2BP1 BMPR1A BAZ2B WWC2 RIF1 CRIPTO
SETX MDN1 UBN2 ITPR2 ESRP1 FZD3 PREX2 TC2N MEX3C SALL2 KDM6A P2RY1 LARS1 MGA BEND4 ZBTB44 DYRK2 KDF1 POU2F1 PIK3C2A ZFP42 ZNF826P RBM12B FGFR2 MPDZ
VASH2 ADGRV1 CRIP3 SALL4 AGPAT4 HELZ TMEM132B GCNT2 SP4 EPB41 RBM12 SENP6 STRN ELAVL2 PLEKHG3 MAP7 CHD8 ARFGEF3 GRID2 NAP1L2 ANKRD17 QSER1 AGTPBP1 PRR14L SINHCAF
IQGAP2 STK26 RLF PHC1 BRWD3 MAL2 RIMS4 AKAP9 PDE7A YTHDC1 ATCAY ZNF121 FHDC1 CD24 DMXL1 AGO2 AK4 EP300 IL17RD GABRA5 SCAI TAOK1 BDP1 ANAPC1 UTRN
STRBP TJP1 SLC4A7 PRP4K TUNAR CELF1 INTU BCLAF1 BRWD1 PRKCQ ITSN1 BTAF1 ZNF525 RP11-255H23.2 WAPL ADD2 RAB11FIP4 PPP1R15B FHIP1A SEPHS1 NF1 NANOG KMT2A TOP2B EPB41L4B
F11R LRRC8B ZNF678 APELA FBXO30 SECISBP2 VWDE DCP2 CHML OGA CIPC ZNF398 N4BP3 LATS1 TTC9 ARHGAP8 TMED8 PIKFYVE ANKRD18CP MED12L TAF4B RIMKLB CCDC88C PROKR2 MACF1
USP28 RMND5A CACNA1B CDS1 ADGRL2 HOOK1 ZNF24 ZSCAN29 TMEM151B AIF1L GPBP1L1 NCBP3 SEPTIN3 BRAF AP1M2 CBLC BNIP3P9 SMG1P1 SACK1F NELL2 FGF19 RP11-382A20.3 U2SURP DDX6 SORL1
SCG3 KDM1A DNMT3B GLS PPM1E NLGN4X TNKS2 PCDH11X MYO5C KMT2C DMTF1 PPP4R2 BCL9 POLR3G LCK ELK4 AFF1 KCNG3 PCDHAC1 LSM14A LRIG2 SEMA6A KLKB1 CD2AP VRTN
FAT3 TPTEP1 BIRC6 CNMD UBE3A SEMG1 SMARCC1 SORBS1 PPP1R3B ADNP2 WASF3 FAM131B CCND2 TMEM125 LRRN1 KDM7A PROKR1 ZNF423 SYT6 DDI2 RASAL2 SMG1 CCNT1 IVNS1ABP PHF14
LGR4 EPHA1 FUBP1 MATR3 GLDC ESCO1 DENND1C XKR7 TUT4 MYCBP2 TUBB2B NKX1-2 RALGAPA1 KLHDC7A HNRNPU VPS13D TAFA4 LHFPL4 POGZ ANOS1 CREB1 DGKK NKAIN1 CUL3 PBRM1

Transcription factor: ZNF281 (zinc finger protein 281)
